Organism: Sus scrofa
Source: Gene Ontology annotations
Aspect: biological process
Evidence codes: IBA biological aspect of ancestor; IEA electronic annotation

Genes annotated directly (3):
- ABL1 (ABL proto-oncogene 1, non-receptor tyrosine kinase): involved in, IEA
- BAG6 (BAG cochaperone 6): involved in, IEA
- NCR3 (natural cytotoxicity triggering receptor 3): involved in, IEA; IBA

Further genes annotated to more specific terms (115):
A0A5G2QDW5, AP3B1, BAX, BLK, BLNK, BMX, BTK, BTN1A1, BTNL2, BTNL9, C3, C3AR1, C5AR1, C5AR2, CD19, CD247, CD276, CD28, CD3D, CD3E, CD4, CD79A, CD79B, CD8A, CHUK,
CLEC7A, CMKLR1, CTLA4, DENND1B, EIF2B2, EIF2B5, ERMAP, FCHO1, FYB1, FYB2, FYN, GATA3, GPLD1, HHLA2, HMGB1, ICOSLG, IFNG, IRAK1, IRAK2, IRF3, ITK, KDSR, KLHL6, KLRD1, LAT,
LAT2, LBP, LCK, LCP2, LIME1, LOC100512174, LOC100513868, LOC100519314, LOC100523789, LOC106507518, MALT1, MBL2, MEF2C, MNDA, MS4A1, MYD88, MYO1G, NFAM1, NFATC2, NFKB1, NFKBIA, NFKBIZ, NMI, NOS2, OAS1,
PDE4B, PIK3AP1, PLCG2, PRAM1, PRKCE, PRKD2, PTGDR2, PTPN22, PTPRC, RAB11FIP2, RBCK1, RC3H1, RC3H2, RELA, RFTN1, RGCC, RIPK2, RNF31, S100A14, SCIMP, SH2B2, SKAP1, SPPL3, SYK, TBK1,
TEC, THEMIS, THEMIS2, TIRAP, TLR2, TLR4, TLR5, TMIGD2, TNIP2, TNIP3, TRAF6, TXK, TYROBP, VTCN1, WNK1

GO term: immune response-activating cell surface receptor signaling pathway
The series of molecular signals initiated by an extracellular ligand binding to a receptor on the surface of a cell, leading to the activation or perpetuation of an immune response.
Identifier: GO:0002429
Synonyms: activation of immune response by cell surface receptor signaling pathway; immune response-activating cell surface receptor signalling pathway
Parent terms: is a immune response-activating signaling pathway; is a immune response-regulating cell surface receptor signaling pathway
Child terms with annotated genes: innate immune response activating cell surface receptor signaling pathway (35); complement receptor mediated signaling pathway (8); Fc receptor mediated stimulatory signaling pathway (3); antigen receptor-mediated signaling pathway (73)
